Disease: myelodysplastic/myeloproliferative neoplasm
Species: Rattus norvegicus
Database: Alliance of Genome Resources disease annotations
Description: A myeloid neoplasm that results in the overproduction of white blood cells.
Identifier: DOID:4972
Synonyms: MDS/MPN; myelodysplastic myeloproliferative cancer; Myelodysplastic-Myeloproliferative Disease; Myelodysplastic-Myeloproliferative Diseases; myelodysplastic syndrome/myeloproliferative neoplasm; myeloproliferative/myelodysplastic syndromes
Parent terms: is a myeloid neoplasm; is a bone marrow disease
Child terms with annotated genes: juvenile myelomonocytic leukemia (10); atypical chronic myeloid leukemia, BCR-ABL1 negative (1); chronic myelomonocytic leukemia (6)
Evidence codes: IEA electronic annotation

Associated genes (1):
- Dido1 (death inducer-obliterator 1): implicated via orthology, IEA based on Dido1 (Mmu)

Further genes annotated to more specific terms (17):
Csf2, Flt3, Ptpn6, Ptpn11, Cdkn2b, Ezh2, Asxl1, Akap12, Tet2, Arhgap26, Csf3r, Cbl, Jak3, Fgfr1, Kdm6a, Kras, Nf1
